# eukaryotic translation initiation factor 2alpha kinase activity

Organism: Candida tropicalis MYA-3404
Source: Gene Ontology annotations
Aspect: molecular function
Evidence codes: IEA electronic annotation

Catalysis of the reaction: ATP + [eukaryotic translation initiation factor 2 alpha subunit] = ADP + [eukaryotic translation initiation factor 2 alpha subunit] phosphate.

Genes annotated directly (1):
- GCN2 (serine/threonine-protein kinase): enables, IEA

Identifier: GO:0004694
Parent terms: is a protein serine/threonine kinase activity
